Disease: Brody myopathy
Species: Rattus norvegicus
Database: Alliance of Genome Resources disease annotations
Description: A neuromuscular disease is characterized by difficulty relaxing muscles and muscle stiffness following exercise or other strenuous activity and is located in skeletal muscles.
Identifier: DOID:0050692
Synonyms: autosomal recessive Brody myopathy; Brody disease
Parent terms: is a atrophic muscular disease
Evidence codes: IEA electronic annotation

Associated genes (3):
- Atp2a1 (ATPase sarcoplasmic/endoplasmic reticulum Ca2+ transporting 1): implicated via orthology, IEA based on ATP2A1 (Hsa), SERCA (Dme), atp2a1 (Dre)
- Atp2a2 (ATPase sarcoplasmic/endoplasmic reticulum Ca2+ transporting 2): implicated via orthology, IEA based on SERCA (Dme)
- Atp2a3 (ATPase sarcoplasmic/endoplasmic reticulum Ca2+ transporting 3): implicated via orthology, IEA based on SERCA (Dme)
